# LINC02379

Organism: Homo sapiens
Source: Enrichr library lncHUB lncRNA Co-Expression
Set type: genes whose expression correlates most with the named gene across public RNA-seq samples
Resource: https://amp.pharm.mssm.edu/lnchub/

Genes (100):
- ACSBG2 (acyl-CoA synthetase bubblegum family member 2)
- ACTL7A (actin like 7A)
- ACTL7B (actin like 7B)
- ACTL9 (actin like 9)
- ACTRT2 (actin related protein T2)
- ADAD1 (adenosine deaminase domain containing 1)
- ADAM30 (ADAM metallopeptidase domain 30)
- AKAP4 (A-kinase anchoring protein 4)
- ANKRD7 (ankyrin repeat domain 7)
- BOD1L2 (biorientation of chromosomes in cell division 1 like 2)
- BPIFA3 (BPI fold containing family A member 3)
- C10orf120 (chromosome 10 open reading frame 120)
- C10orf53 (chromosome 10 open reading frame 53)
- C10orf62 (chromosome 10 open reading frame 62)
- C16orf78 (chromosome 16 open reading frame 78)
- C16orf82 (chromosome 16 open reading frame 82)
- C1orf185 (chromosome 1 open reading frame 185)
- C20orf173 (chromosome 20 open reading frame 173)
- CACNG5 (calcium voltage-gated channel auxiliary subunit gamma 5)
- CAPZA3 (capping actin protein of muscle Z-line subunit alpha 3)
- CATSPERZ (catsper channel auxiliary subunit zeta)
- CCDC42 (coiled-coil domain containing 42)
- CCDC54 (coiled-coil domain containing 54)
- CCDC70 (coiled-coil domain containing 70)
- CCT8L2 (chaperonin containing TCP1 subunit 8 like 2)
- CETN1 (centrin 1)
- CHRDL2 (chordin like 2)
- CIMIP4 (ciliary microtubule inner protein 4)
- CMTM2 (CKLF like MARVEL transmembrane domain containing 2)
- CYLC1 (cylicin 1)
- CYLC2 (cylicin 2)
- DAPK3 (death associated protein kinase 3)
- DKKL1 (dickkopf like acrosomal protein 1)
- DNAJB8 (DnaJ heat shock protein family (Hsp40) member B8)
- EPPIN (epididymal peptidase inhibitor)
- EPPIN-WFDC6 (EPPIN-WFDC6 readthrough)
- FAM24A (family with sequence similarity 24 member A)
- FAM47B (family with sequence similarity 47 member B)
- FSCB (fibrous sheath CABYR binding protein)
- GARIN3 (golgi associated RAB2 interactor family member 3)
- GK2 (glycerol kinase 2)
- GTSF1L (gametocyte specific factor 1 like)
- H1-7 (H1.7 linker histone)
- HMGB4 (high mobility group box 4)
- IQCF2 (IQ motif containing F2)
- IQCF3 (IQ motif containing F3)
- IQCF5 (IQ motif containing F5)
- IRGC (immunity related GTPase cinema)
- IRS4 (insulin receptor substrate 4)
- KIF2B (kinesin family member 2B)
- LELP1 (late cornified envelope like proline rich 1)
- LYZL6 (lysozyme like 6)
- ODF1 (outer dense fiber of sperm tails 1)
- OOSP2 (oocyte secreted protein 2)
- OVOL3 (ovo like zinc finger 3)
- P3R3URF (PIK3R3 upstream open reading frame)
- PAPOLB (poly(A) polymerase beta)
- PDHA2 (pyruvate dehydrogenase E1 subunit alpha 2)
- PGK2 (phosphoglycerate kinase 2)
- PHF7 (PHD finger protein 7)
- POM121L12 (POM121 transmembrane nucleoporin like 12)
- PPP3R2 (protein phosphatase 3 regulatory subunit B, beta)
- PRKACG (protein kinase cAMP-activated catalytic subunit gamma)
- PRM1 (protamine 1)
- PRM2 (protamine 2)
- PRM3 (protamine 3)
- PRR30 (proline rich 30)
- RNF151 (ring finger protein 151)
- SAXO1 (stabilizer of axonemal microtubules 1)
- SCP2D1 (SCP2 sterol binding domain containing 1)
- SEPTIN12 (septin 12)
- SHCBP1L (SHC binding and spindle associated 1 like)
- SLC25A31 (solute carrier family 25 member 31)
- SMCP (sperm mitochondria associated cysteine rich protein)
- SPACA7 (sperm acrosome associated 7)
- SPANXN4 (SPANX family member N4)
- SPATA16 (spermatogenesis associated 16)
- SPATA19 (spermatogenesis associated 19)
- SPATA3 (spermatogenesis associated 3)
- SPATA31F1 (SPATA31 subfamily F member 1)
- SPEM1 (spermatid maturation 1)
- SPEM2 (SPEM family member 2)
- SPPL2C (signal peptide peptidase like 2C)
- SSMEM1 (serine rich single-pass membrane protein 1)
- SUN5 (Sad1 and UNC84 domain containing 5)
- TEX38 (testis expressed 38)
- TEX44 (testis expressed 44)
- TEX51 (testis expressed 51)
- TEX53 (testis expressed 53)
- TKTL2 (transketolase like 2)
- TMCO2 (transmembrane and coiled-coil domains 2)
- TMCO5A (transmembrane and coiled-coil domains 5A)
- TNP2 (transition protein 2)
- TPD52L3 (TPD52 like 3)
- TSACC (TSSK6 activating cochaperone)
- TSSK1B (testis specific serine kinase 1B)
- TXNDC2 (thioredoxin domain containing 2)
- UBQLN3 (ubiquilin 3)
- ZNRF4 (zinc and ring finger 4)
- ZPBP (zona pellucida binding protein)
